Organism: Mus musculus
Source: miEAA, miRTarBase mature

microRNAs (1):
mmu-miR-223-3p

microRNA set: Usp14
